Gene set: PMC7477886 F3
Species: Homo sapiens
Database: Enrichr library PFOCR Pathways 2023
Study: PMC7477886
Set type: genes read from a pathway figure of a published paper
Resource: https://pfocr.wikipathways.org/

Genes (16):
- BAD (BCL2 associated agonist of cell death)
- EIF4E (eukaryotic translation initiation factor 4E)
- ELK1 (ETS transcription factor ELK1)
- FAS (Fas cell surface death receptor)
- FOXO1 (forkhead box O1)
- G6PC1 (glucose-6-phosphatase catalytic subunit 1)
- GRB2 (growth factor receptor bound protein 2)
- GSK3B (glycogen synthase kinase 3 beta)
- INSR (insulin receptor)
- MTOR (mechanistic target of rapamycin kinase)
- PDK1 (pyruvate dehydrogenase kinase 1)
- PDK2 (pyruvate dehydrogenase kinase 2)
- PPL (periplakin)
- RHEB (Ras homolog, mTORC1 binding)
- TSC1 (TSC complex subunit 1)
- TSC2 (TSC complex subunit 2)
